# branchiootic syndrome 1

Organism: Drosophila melanogaster
Source: Alliance of Genome Resources disease annotations
Evidence codes: IEA electronic annotation

A branchiootic syndrome that has material basis in heterozygous mutation in the EYA1 gene on chromosome 8q13.

Associated genes (1):
- eya (eyes absent): implicated via orthology, IEA based on EYA1 (Hsa)

Identifier: DOID:0061209
Synonyms: BOS1; BO syndrome 1
Parent terms: is a autosomal dominant disease; is a branchiootic syndrome
